Disease: pancreatic agenesis 2
Species: Danio rerio
Database: Alliance of Genome Resources disease annotations
Description: A pancreatic agenesis that has material basis in homozygous or compound heterozygous mutation in a distal enhancer of the PTF1A gene on chromosome 10p12.
Identifier: DOID:0060988
Synonyms: PAGEN2; PANCREATIC HYPOPLASIA, CONGENITAL 2
Parent terms: is a autosomal recessive disease; is a pancreatic agenesis
Evidence codes: IEA electronic annotation

Associated genes (1):
- ptf1a (pancreas associated transcription factor 1a): implicated via orthology, IEA based on PTF1A (Hsa)
